Organism: Homo sapiens
Source: ChEA3 tissue library, endocrine glands
Content: genes co-expressed with the factor in samples of this tissue

Co-expressed genes (300):
TRIM22, TRANK1, PARP14, XAF1, DNAH1, FAM111A, DDX17, SULF1, AMY2B, ALS2CL, POGZ, UBA7, TARBP1, FMNL3, NKTR, GPCPD1, NLRC5, HLA-DQA1, PAN2, CYTH1, PTPRM, HEATR9, HLA-DRA, MAP3K1, UVSSA,
ZNF767P, RAPGEF3, MYO15B, HLA-DPA1, KIAA1217, ITGB7, MTND4P23, MTHFR, DMTF1, CXCR6, CFH, AHSA2P, CLEC2D, FNBP4, PLXNB1, SLFN11, MYO5C, FMNL2, DOP1A, UACA, ALPK1, PNISR, DCAF8, FAM20A, BTN3A3,
TANC1, DOCK3, RP11-848G14.5, BTN3A1, ACAD11, PABPC1L, CMAHP, SORL1, SLC25A27, ADGRF5, ITPR3, CTLA4, WASH5P, RP11-1094M14.8, COL4A3, TMC6, DNAAF9, DDX60L, ZNF84, ARHGEF2, DAPK2, SETD5, HEG1, TIA1, MRPS18AP1,
LENG8, GBP5, DDX5, TBC1D10C, RP11-638I2.10, HLA-DPB1, APOL3, SNX1, RP11-686D22.10, SLC35E2B, ALG13, COL14A1, HLA-F, RNPC3, MXRA5, HLA-DMB, TUBGCP6, PTK2B, COL16A1, TTC14, MPZL2, FYN, INPP4A, SHROOM4, RP11-927P21.8,
SAMD9L, PARP9, PDE5A, HLA-DRB1, CTC-493P15.2, MARF1, IL10RA, PLXNA2, ARHGEF17, ITGA9, EPHA4, ERCC5, RBL2, HLA-E, NPIPB5, NLRP1, RSRP1, AP000347.2, OGT, NOD1, OLR1, FCGR2C, PTGDR, CTSS, SAT1,
ARAP1, STAT1, DTX4, TPCN1, DOCK9, EFCAB13, DOCK6, ITSN2, EVL, ZNF783, TSC2, ZMAT1, IKBKB, RASAL3, CFLAR, MACF1, LRRC37A2, PIGG, APOL6, SNX33, MYO1G, RALGAPA2, RGL2, GOLGA2P5, VPS13C,
UTRN, FHIP1B, GBP4, GABRB2, LRIG3, PPL, DOCK11, NAIP, PHYKPL, NPHP4, CFI, SPTAN1, RP11-220I1.4, GAPDHP39, PTPRC, TRAK1, EHBP1L1, OR8R1P, PLEKHG1, CIITA, TTC3, CPLANE1, PAPLN, EDEM1, CD74,
RECQL5, GOLGB1, THEMIS2, GLG1, B3GAT1, ARHGAP30, PODXL, PARP6, FCGR1BP, VPS39, SF3B1, TOMM20P2, MST1R, ST3GAL5, NADSYN1, ARHGAP27, TIGIT, PHB1P6, ITGB2, GLCCI1, CCNL2, GLULP5, ATP13A4, ABCA7, SPG11,
LUC7L, SECISBP2, NFKBIZ, RPL32P1, MCTP2, ZAP70, LRBA, CIMAP1B, RBM6, MON2, PLXND1, A2M, IKZF2, MNMIP1, IL16, SRSF5, PDE7A, CXCL9, CD300LF, TMEM234, N4BP2L1, AC255361.1, WDR19, PARP4, AFF1,
NAV2, FCRL5, SRRM2, CTNND1, DTHD1, CCDC187, ADGB, DUSP6, PLA2G6, HLA-B, CTD-2553L13.7, ENGASE, TRAK2, CELSR2, PCM1, ABI2, RBM5, MTR, COL4A4, LRP5L, CDH5, NUMA1, MYCBP2, ZNF532, HLA-DMA,
STK36, EFHC1, UBASH3A, GOLGA8B, PTPRE, CHD6, PARP12, LTBP2, PARP10, CTSK, STX16, CDK5RAP3, OLFML2A, RBMS2, BBS9, SUGP2, ATL2, ITGB4, ACP6, HGSNAT, ODF2L, RP11-403I13.10, CLUHP3, IFT172, PHLDB1,
VEGFA, MTERF4, SLC25A47P1, GIMAP6, PCMTD2, C2CD5, PKP4, OLFM5P, ACIN1, PLXNB2, TCIM, ITGAM, AFDN, LPAR6, RASSF5, WDR27, CUBN, B2M, TENT2, PILRB, RP11-317B17.4, STK33, RP11-342L8.2, RTEL1-TNFRSF6B, F11R

Transcription factor: STAT2 (signal transducer and activator of transcription 2)
